Organism: Homo sapiens
Source: Harmonizome dataset GO Biological Process Annotations
Set type: biological process
Association: gene-biological process associations from curated gene annotations
Measurement: association by literature curation

Genes (8):
SMC5, ESPL1, DLGAP5, PLK1, RB1, NSMCE2, PTEN, CUL3

Gene list: positive regulation of mitotic metaphase/anaphase transition
Any process that activates or increases the frequency, rate or extent of the mitotic metaphase to anaphase transition. (Gene Ontology, GO_0045842)
Link: http://amigo.geneontology.org/amigo/term/GO:0045842
